DCLK3 (doublecortin like kinase 3)
Homo sapiens, KEA3, ARCHS4.coexp library

Content: genes co-expressed with the kinase across public RNA-seq samples

Co-expressed genes (300):
ABCC9, ABO, ABT1P1, ACTL7A, ACTL9, ADAM32, ADAMTS4, ADCY2, ADCY5, ADGRL3, AGBL3, AKT3, ANAPC10, ANK2, ANKEF1, ANKMY2, ANKRD36B, ANKRD63, ANO3, APOOP1, ARHGAP32, ARPP21, ASB4, ASTN2, ATP10B,
ATXN2, BCRP2, BNIP3P41, BSPH1, BUB1P1, CACNA1E, CACNB4, CALN1, CAMKV, CCDC122, CCDC125, CCDC144A, CCDC169, CCDC171, CCDC3, CCDC30, CCER1, CCT4P1, CDC37L1, CDC42BPG, CDK13, CDKL5, CDRT15L2, CDY20P, CENPI,
CEP192, CFAP69, CGB2, CHRNB3, CLVS2, COL6A4P2, CPN2, CPNE3, CSMD2, CTXND1, CXADRP3, CYP2A7P1, CYP46A1, DEFB105A, DGKB, DGKI, DLGAP3, DMRTC2, DOK6, DPY19L2P2, DRAXIN, DRD1, EEF1DP3, EFCAB6, EFHC1,
ELMOD1, EPPIN, EPS15P1, FAM197Y3, FAM197Y7, FAM47E, FAT3, FBXO15, FCRL4, FCRL5, FER, FGF13, FOXD4L5, FRK, FRMPD4, FUCA1P1, FXN, GABRA4, GADL1, GAPDHP42, GBP4, GJC1, GLB1L3, GLIPR1L2, GMEB1,
GNAL, GNG7, GOLGA8G, GPR101, GPR158, GPR161, GPR88, GRIN2B, GRM3, GRM5, GSG1, GUCY1A2, GXYLT1, HDGFL1, HERC2P3, HERC2P4, HERC2P5, HERC2P8, HIGD1B, HLA-V, HMGB1P30, HPCA, HPRT1P1, HRH3, HS3ST4,
HSDL1, HSFX1, HTN1, HTN3, HTR2A, IFNL1, IGFALS, IKBIP, INO80C, INTS4P1, INTU, IQCF3, JAKMIP1, KALRN, KCNA4, KCNB1, KCNE4, KCNQ3, KCNV1, KIF1B, KIRREL2, KRIT1, KYNU, LCLAT1, LDHAL6CP,
LINC00933, LRRC49, LRRC55, LRRC7, MAGI2, MAPT, MAS1, MCF2L2, METTL15, MGAT4D, MIX23P2, MOB3B, MRPS18BP2, MTCO3P18, MTND1P30, MTND3P19, MTND5P40, MTND6P21, MYLK3, MYORG, MYT1L, NAE1, NAV3, NBEA, NCDN,
NCKAP1, NEUROD6, NPFFR1, NSG2, NTM, NTRK3, NUDT9, ODF2L, OR11A1, OR2B8, OR2D2, OR4A18P, OR4C13, OR52M1, OR5AK4P, OR5AP2, OR5D13, OR7A17, OR8H2, ORC3, OSBPL8, PAK1, PCDHB18P, PCDHGC5, PCNPP1,
PDE10A, PDE1B, PENK, PGAM1P7, PGBD4P8, PHTF1, PIANP, PLEKHA5, PLIN5, PLXDC1, PNPT1P2, POLR3K, POTEC, PPIAL4G, PPIAP26, PPP2R2B, PRR11, PRX, PTPN20CP, PTPN3, PTPN5, PUS7L, RASD2, RBFOX1, RBMXL2,
REXO1L5P, RFC5P1, RGS8, RGSL1, RIMBP3, RIMBP3B, RIMS4, RNASEL, RPAP2, RPL23AP66, RPS4XP5, RPS7P2, RTN1, SAGE2P, SATB2, SCN2B, SCN4B, SEZ6, SGIP1, SHISA9, SLC14A2, SLC25A27, SLC27A1, SMARCC1, SNRPGP11,
SPPL2C, SRD5A1, SSX11P, ST6GAL2, ST8SIA3, STK3, SUCLG2P4, SUGT1P3, SULT1B1, SUMO2P18, SV2C, SYNDIG1L, SZT2, TAS2R43, TATDN1P1, TBC1D3I, TCEANC2, TET2, TEX35, TEX9, TMEM182, TMEM212, TMOD2, TNRC18P2, TNRC6C,
TOGARAM2, TRAPPC3L, TRIM45, TRPM8, TSC22D2, TSPY2, TTC7B, UBE2V1P10, UGT2B25P, UNC80, UPF3AP1, USP32P1, VN1R10P, WDPCP, WFDC11, WTIP, XAF1, ZFP37, ZNF233, ZNF280D, ZNF37A, ZNF37BP, ZNF454, ZNF471, ZNF705G
